microRNA set: GO0000788 nuclear nucleosome
Species: Mus musculus
Database: miEAA, miRWalk GO mature

microRNAs (1):
mmu-miR-124-3p
